Organism: Homo sapiens
Source: GenCC gene-disease validity submissions

Genes (1):
- SMAD6 (SMAD family member 6): strong (autosomal dominant, Ambry Genetics); strong (autosomal dominant, PanelApp Australia) PMID:22275001 PMID:27606499

Disease: radioulnar synostosis, nonsyndromic, susceptibility to
Identifier: MONDO:0100183
